Gene set: reviewed
Species: Homo sapiens
Database: Harmonizome dataset GeneRIF Biological Term Annotations
Set type: biological term
Association: gene-biological term associations from literature-supported statements describing functions of genes
Measurement: association by literature curation

Genes (162):
APOE NFATC1 EGFR SLC6A4 YBX1 OPN4 PTPN22 CYP19A1 ACKR1 TAC1 MYH9 STAT5B FGFR3 PLG SLC26A4 INS TTN NRP1 RUVBL2 GRN SLC25A12 APOBEC3C HLA-DQB1 IRAK4 TNF
CX3CL1 FXYD5 ACKR2 PNLIP HLF TLR4 IRF7 APP CRH SLC25A13 KISS1 MITF HLA-DQA1 ADORA2A MMP9 PRL NOTCH1 SCGB2A2 LRRK2 RHD ARF6 GAL TLR2 IL1RN VEGFA
FOXO3 NR5A1 FMR1 IDO1 CSF3R CAMP ABCB1 CDKN2A GPC3 ADAM8 SERPINA1 CBX5 TP53 PRKAB1 EPO XPC MID1 UGT1A6 CD1A PLA2G4A RUVBL1 DLK1 GCG IL6 TNNT2
CRHR1 LEP CCR7 TCF3 CHD4 CD44 PTH1R TNFRSF13B ATAD2 CD14 MAPT HLA-DRB1 CD1C NOTCH3 VWF GPBAR1 IQGAP1 FLNA AGTR2 ANKS1B HSPA5 MET FGFR2 PIKFYVE CHGA
GH1 AUTS2 PDGFRA CCND1 CETP GLI1 MLH1 CTLA4 AKT1 PLAUR HLA-G IL19 NCOA2 HAVCR2 LGALS3 CYP2A6 EPB42 CYP1A2 PTH MEF2A GNB5 ATP2B4 TNFRSF13C STAT5A MSH2
ASS1 BRAF NRCAM IL20 TNFSF13B LIFR TAC3 PRNP PROM1 PPARG P2RX3 CD1B LAMB2 ALG8 TACR1 GHSR GLI3 CARTPT TNNI3 NPM1 GNRH1 GHRL DIO3 NLRP12 TNFSF13
MDM4 GRM5 HNF1B MT3 YY1 PAX8 DAG1 RHCE GATA2 CBL IGF1 HMOX1
